Organism: Bos taurus
Source: Gene Ontology annotations
Aspect: biological process
Evidence codes: ISS sequence or structural similarity

Genes annotated directly (1):
- SIRT5 (sirtuin 5): involved in, ISS

GO term: peptidyl-lysine desuccinylation
The removal of a succinyl group (CO-CH2-CH2-CO) from a succinylated lysine residue in a peptide or protein.
Identifier: GO:0036049
Parent terms: is a peptidyl-lysine modification; is a protein desuccinylation
